Organism: Drosophila melanogaster
Source: FlyBase gene groups

Members (5):
- GATAd (GATAd)
- GATAe (GATAe)
- grn (grain)
- pnr (pannier)
- srp (serpent)

Gene group: Gata transcription factors (GATA)
Identifier: FBgg0000733
Parent terms: subgroup of C4 zinc finger transcription factors (ZNC4)
